# fructose-1,6-bisphosphatase deficiency

Organism: Rattus norvegicus
Source: Alliance of Genome Resources disease annotations
Evidence codes: IEA electronic annotation

A carbohydrate metabolic disorder that has material basis in a deficiency of fructose-1,6-bisphosphatase resulting in hypoglycemia and metabolic acidosis on fasting due to insufficient fructose bisphosphatase for gluconeogenesis.

Associated genes (1):
- Fbp1 (fructose-bisphosphatase 1): implicated via orthology, IEA based on FBP1 (Hsa)

Identifier: DOID:5204
Synonyms: autosomal recessive fructose 1,6-diphosphatase deficiency; Baker-Winegrad disease; FBP1D; fructose-1,6-bisphosphatase deficiencies; fructose-1,6-diphosphatase deficiencies; fructose-1,6-diphosphatase deficiency
Parent terms: is a carbohydrate metabolic disorder; is a Fructose Metabolism, Inborn Errors
